RBMY1E (Homo sapiens): relations recorded in curated interaction databases

RBMY1E interacts with RBMX (IntAct/BioGRID) [PMID 32296183]; RBMY1F (IntAct/BioGRID) [PMID 32296183]; RBMY1J (IntAct/BioGRID) [PMID 32296183].